RNA-binding protein and cell line: FTO HepG2
Species: Homo sapiens
Database: ENCODE eCLIP, as collected in the RBP Gene Set Collection v1.0
Content: genes whose RNA carries reproducible eCLIP peaks of the protein in the named cell line

Bound RNAs (289):
APOE, DCBLD2, PIAS4, SET, HSPA5, TXNDC5, HECTD1, FBRSL1, NEDD8, RAN, ULK1, CALR, BLOC1S5-TXNDC5, JUND, SMARCC1, TCEA2, SCD, KYAT1, SLC16A3, KIAA2013, NAP1L1, YWHAE, DRD4, SH3PXD2A, ATP13A3,
PTTG1IP, SYNJ2, OAF, MLLT6, RALY, ILF3, TBCA, CCDC88A, TNRC6A, PPP1R12C, TTYH3, CHPF, EGLN1, ANPEP, GLDC, PTMS, PEPD, NCOR2, PHLPP1, RBMS1, DDRGK1, SNORD3D, MPRIP, LMNA, AGAP1,
GNAS, ABCF1, SLC25A1, GNB1, SYNCRIP, PGRMC2, AEBP2, HSP90AA1, RPL30, ARHGAP5, TM9SF3, TLE5, HSP90AB2P, LGR4, ADRA2C, SSRP1, TBC1D22A, B4GALT2, NEU4, PPP4C, PTPRN2, PRKCSH, ETFB, HNRNPL, SQLE,
NMT1, FTCD, LUC7L3, GPATCH8, BTBD2, MYO18A, APLP2, SPIRE2, EIF3A, ZNRF1, OS9, BAX, MMP15, SACK1H, NOTUM, CNOT11, ADARB1, RBCK1, TLE1, CDC34, MAZ, FGFR3, RAI1, DHFR, CERS2,
ARID1B, RBM25, HNRNPU, HNF1A, ERO1A, CDR2, EPHA2, SLC6A8, SDC2, USP7, C2orf72, PIEZO1, MCM3, TLN1, WNK1, PELP1, HDAC4, CHMP4B, SURF4, INS-IGF2, NUS1, HSP90AB1, SFPQ, ENO2, CPE,
PRPF6, A2M, RPS6KA3, MRFAP1, ARID3A, RNASET2, NUCLEOLIN, AFDN, RBP4, PHF10, MARCKS, TAB2, ANKRD11, PSME4, ZNRF3, VEGFA, SRRM2, EIF4G1, ARF3, NPLOC4, RPH3AL, RPL24, FGFR4, NOP56, COL9A3,
RRP1B, SLC66A2, NONO, FOXP4, SRSF11, CHD4, C22orf39, HAPSTR1, UPF2, HSP90B1, LRP1, IMPA2, ZFPM1, DBI, XPO1, PSME1, RRBP1, DYNC1H1, HNF4A, F7, ATP2A2, PDIA4, MBD3, PSMA7, RPL5,
ARID1A, TFRC, G3BP2, SNORD3B-1, PCBP2, APP, PRKDC, CANX, BCL2L2-PABPN1, NEDD4L, SPTBN1, DSP, NR2F6, SLC17A9, EIPR1, HK2, SS18L1, CHMP4A, LRPAP1, EHMT2, ARGLU1, ZNF516, TKFC, LZTS2, CALD1,
IRS1, IGF1R, NME4, PTP4A3, DCAF11, TMEM259, RPL19, GPT2, H1-4, ROCK2, QKI, ATF4, TPI1, MAFK, GOLIM4, COL27A1, CHD6, ACTN4, GLUD1, SAMD1, LMO7, RTKN, RAB17, SCARNA2, PKM,
MYH9, SEPTIN9, PGAP6, LARP1, RARRES2, SERINC2, NORAD, CBX4, ATXN7L3, ILRUN, MAP4K4, PTMA, SOX12, TNRC18, RANBP1, SF1, DLGAP4, LAPTM4B, AP3D1, RETREG2, DUSP9, HYOU1, ASPSCR1, LAMC1, RABL6,
TAF4, SPOUT1, POR, SRSF4, SLC7A5, PDAP1, SPATS2L, CNNM3, HMGN1, HIRA, RPL41, PCSK6, ABHD12, EGFR, ATP1B1, CSNK1G2, SARDH, RPL13A, SMARCA4, PABPN1, COL18A1, IGF2, CAPN15, PLCG1, UBTD2,
MTSS2, SUPT16H, ZKSCAN1, NEDD8-MDP1, SRSF6, PCNX3, MED16, ARHGDIA, CHKA, AMFR, EIF3B, MLXIPL, GRAPL-AS1, LDHA
